Organism: Drosophila melanogaster
Source: Alliance of Genome Resources curated wild-type expression
Further genes annotated only to more specific terms: 447

Genes expressed here (43):
- Mef2 (Myocyte enhancer factor 2): (embryonic stage 13, immunohistochemistry) PMID:7729689; (embryonic stage, RNA in situ) PMID:7605749; 2 more
- Fkbp12 (FK506-binding protein 12kD): (embryonic stage 17, immunohistochemistry) PMID:30637096
- sob (sister of odd and bowl): (late embryonic stage, RNA in situ) PMID:8878683
- Mlp60A (Muscle LIM protein at 60A): (embryonic stage, immunohistochemistry) PMID:8794860; (embryonic stage, northern) PMID:8794860; 1 more
- parvin (parvin): (embryonic stage 15, immunohistochemistry) PMID:22454516; (embryonic stage 16, immunohistochemistry) PMID:22454516; 1 more
- Gsc (Goosecoid): (larval stage, in situ reporter) PMID:26053861
- retn (retained): (embryonic stage 15, RNA in situ) PMID:8622680; (embryonic stage 16, RNA in situ) PMID:8622680
- Pdp1 (PAR-domain protein 1): (embryonic stage 14, RNA in situ) PMID:9409684; (embryonic stage 15, immunohistochemistry) PMID:10926776
- tx (taxi): (embryonic stage 17, RNA in situ) PMID:8196652; (embryonic stage 16, RNA in situ) PMID:8196652
- Cbl (Cbl proto-oncogene): (embryonic stage 15, western) PMID:9178769
- nau (nautilus): (embryonic stage 16, in situ reporter) PMID:1902570; (embryonic stage 15, immunohistochemistry) PMID:1902570; 6 more
- beta-Spec (beta Spectrin): (embryonic stage 12, immunohistochemistry) PMID:7925008; (embryonic stage 14, immunohistochemistry) PMID:7925008; 4 more
- sals (sarcomere length short): (embryonic stage 15, RNA in situ) PMID:18061565; (embryonic stage 13, RNA in situ) PMID:18061565; 3 more
- Ldh (Lactate dehydrogenase): (embryonic stage 17, protein function) PMID:9094207; (embryonic stage 16, protein function) PMID:9094207; 4 more
- Fmr1 (Fragile X messenger ribonucleoprotein 1): (embryonic stage 16, immunohistochemistry) PMID:12460546; (embryonic stage 17, immunohistochemistry) PMID:12460546
- bs (blistered): (embryonic stage 17, immunohistochemistry) PMID:7600954; (embryonic stage 14, RNA in situ) PMID:7600954; 6 more
- tup (tailup): (embryonic stage 16, RNA in situ) PMID:9115734; (embryonic stage 16, immunohistochemistry) PMID:9115734
- bic (bicaudal): (late embryonic stage, RNA in situ) PMID:10631177
- unc-45 (uncoordinated 45): (embryonic stage 16, immunohistochemistry) PMID:21285246
- how (held out wings): (embryonic stage 16, in situ reporter) PMID:9169854; (embryonic stage 14, RNA in situ) PMID:9118803; 10 more
- bbg (big bang): (embryonic stage 16, in situ reporter) PMID:16423565; (embryonic stage 17, in situ reporter) PMID:16423565
- GluRIIA (Glutamate receptor IIA): (embryonic stage 16, RNA in situ) PMID:8589428
- Adh (Alcohol dehydrogenase): (larval stage, transcript expression) PMID:2501128
- Act57B (Actin 57B): (larval stage, RNA in situ) PMID:1694472
- mib2 (mind bomb 2): (embryonic stage 16, RNA in situ) PMID:17954605
- odd (odd skipped): (late embryonic stage, RNA in situ) PMID:8878683
- Trap1 (Trap1): (embryonic stage 15, RNA in situ) PMID:10960787; (embryonic stage 17, RNA in situ) PMID:10960787; 1 more
- if (inflated): (embryonic stage, immunohistochemistry) PMID:2961459
- sls (sallimus): (embryonic stage 11, RNA in situ) PMID:10669599; (embryonic stage 16, RNA in situ) PMID:10669599; 18 more
- SERCA (Sarco/endoplasmic reticulum Ca(2+)-ATPase): (adult stage, RNA in situ) PMID:7575407
- Mlp84B (Muscle LIM protein at 84B): (embryonic stage, immunohistochemistry) PMID:8794860; (embryonic stage 16, immunohistochemistry) PMID:10397768; 1 more
- smash (smallish): (embryonic stage 17, immunohistochemistry) PMID:29358210
- mir-1 (mir-1 stem loop): (embryonic stage 13, RNA in situ) PMID:16330759; (embryonic stage 12, RNA in situ) PMID:16330759
- ine (inebriated): (late embryonic stage, RNA in situ) PMID:8917579
- jim (jim): (embryonic stage 15, immunohistochemistry) PMID:10446279
- gol (goliath): (embryonic stage 10, RNA in situ) PMID:16453795; (embryonic stage 12, RNA in situ) PMID:16453795; 4 more
- l(2)gl (lethal (2) giant larvae): (embryonic stage, immunohistochemistry) PMID:12222562
- betaTub60D (beta-Tubulin at 60D): (embryonic stage 17, in situ reporter) PMID:2654939; (embryonic stage 15, in situ reporter) PMID:2654939; 1 more
- Amph (Amphiphysin): (embryonic stage 17, RNA in situ) PMID:10607911
- vri (vrille): (embryonic stage 15, immunohistochemistry) PMID:20507356
- Marf (Mitochondrial assembly regulatory factor): (embryonic stage 13, RNA in situ) PMID:12128227; (embryonic stage 15, RNA in situ) PMID:12128227; 1 more
- Tsp (Thrombospondin): (embryonic stage 17, RNA in situ) PMID:17482800; (embryonic stage 16, RNA in situ) PMID:17482800; 2 more
- Itpr (Inositol 1,4,5,-trisphosphate receptor): (embryonic stage 13, immunohistochemistry) PMID:7556937

Structure: pharyngeal muscle cell
Any muscle cell (FBbt:00005074) that is part of some pharyngeal muscle (FBbt:00058318).
Identifier: FBbt:00000487
Parent terms: is a larval somatic muscle cell; part of pharyngeal muscle
Child terms with annotated genes: dorsal pharyngeal muscle cell (463)
